Organism: Saccharomyces cerevisiae S288C
Source: Gene Ontology annotations
Aspect: molecular function
Evidence codes: IBA biological aspect of ancestor; IDA direct assay; IEA electronic annotation; RCA reviewed computational analysis

Genes annotated directly (1):
- MSS4: enables, IDA PMID:9624177; IDA PMID:9624178; IEA; IBA; 1 more

GO term: 1-phosphatidylinositol-4-phosphate 5-kinase activity
Catalysis of the reaction: a 1-phosphatidyl-1D-myo-inositol 4-phosphate + ATP = a 1-phosphatidyl-1D-myo-inositol 4,5-bisphosphate + ADP + H+.
Identifier: GO:0016308
Synonyms: PIP5K
Parent terms: is a phosphatidylinositol kinase activity
